abnormal morula morphology
Mus musculus, Mouse Genome Informatics, Mammalian Phenotype annotations of single-gene genotypes

any structural anomaly of the globular solid mass of blastomeres formed by cleavage of a zygote that typically precedes the blastula, typically after the zygote has divided into 32 cells

Identifier: MP:0012058
Parent terms: is a abnormal preimplantation embryo morphology

Genes whose perturbation gives this phenotype (18):
- Cherp (calcium homeostasis endoplasmic reticulum protein): Cherp<em1(IMPC)J>/Cherp<em1(IMPC)J>
- Clptm1 (cleft lip and palate associated transmembrane protein 1): Clptm1<em1(IMPC)Tcp>/Clptm1<em1(IMPC)Tcp>
- Ddx10 (DEAD box helicase 10): Ddx10<em1(IMPC)Bay>/Ddx10<em1(IMPC)Bay>
- Dhx37 (DEAH-box helicase 37): Dhx37<em1(IMPC)J>/Dhx37<em1(IMPC)J>
- Isy1 (spliceosome associated protein): Isy1<em1(IMPC)J>/Isy1<em1(IMPC)J>
- Nifk (nucleolar protein interacting with the FHA domain of MKI67): Nifk<em1(IMPC)Mbp>/Nifk<em1(IMPC)Mbp>
- Orc6 (origin recognition complex, subunit 6): Orc6<em1(IMPC)J>/Orc6<em1(IMPC)J>
- Polr2b (polymerase (RNA) II (DNA directed) polypeptide B): Polr2b<em1(IMPC)Bay>/Polr2b<em1(IMPC)Bay>
- Polr2j (polymerase (RNA) II (DNA directed) polypeptide J): Polr2j<em1(IMPC)Bay>/Polr2j<em1(IMPC)Bay>
- Ranbp2 (RAN binding protein 2): Ranbp2<tm1.1(KOMP)Vlcg>/Ranbp2<tm1.1(KOMP)Vlcg>
- Sars1 (seryl-tRNA synthetase 1): Sars1<tm1.1(KOMP)Vlcg>/Sars1<tm1.1(KOMP)Vlcg>
- Snapc2 (small nuclear RNA activating complex, polypeptide 2): Snapc2<em1(IMPC)J>/Snapc2<em1(IMPC)J>
- Sptb (spectrin beta, erythrocytic): Sptb<em1(IMPC)J>/Sptb<em1(IMPC)J>
- Tead4 (TEA domain family member 4): Tead4<tm1.1Bnno>/Tead4<tm1.1Bnno> PMID:17913785
- Tmx2 (thioredoxin-related transmembrane protein 2): Tmx2<tm1.1(KOMP)Vlcg>/Tmx2<tm1.1(KOMP)Vlcg>
- Ttc4 (tetratricopeptide repeat domain 4): Ttc4<em1(IMPC)Bay>/Ttc4<em1(IMPC)Bay>
- Utp4 (UTP4 small subunit processome component): Utp4<em1(IMPC)J>/Utp4<em1(IMPC)J>
- Zfp622 (zinc finger protein 622): Zfp622<em1(IMPC)J>/Zfp622<em1(IMPC)J>
